Organism: Homo sapiens
Source: Rat Genome Database disease ontology annotations
Evidence codes: IAGP association of genotype and phenotype

Genes annotated directly (1):
- GRN (granulin precursor): IAGP from ClinVar; IAGP from OMIM; IAGP from ClinVar PMID:12459547; 19 more

Disease: neuronal ceroid lipofuscinosis 11
A neuronal ceroid lipofuscinosis that is characterized by autosomal recessive inheritance with rapidly progressive visual loss due to retinal dystrophy, seizures, cerebellar ataxia, and cerebellar atrophy and has material basis in homozygous mutation in the GRN gene on chromosome 17q.
Identifier: DOID:0110732
Synonyms: CLN11
Parent terms: is a autosomal recessive disease; is a neuronal ceroid lipofuscinosis
